# dilated cardiomyopathy 1X

Organism: Homo sapiens
Source: Alliance of Genome Resources disease annotations
Evidence codes: IAGP association of genotype and phenotype

A dilated cardiomyopathy that has material basis in mutation in the FKTN gene on chromosome 9q31.

Associated genes (1):
- FKTN (fukutin): implicated, IAGP

Identifier: DOID:0110444
Synonyms: CMD1X; dilated cardiomyopathy, with mild or no proximal muscle weakness
Parent terms: is a autosomal recessive disease; is a dilated cardiomyopathy
